# immunodeficiency 97 with autoinflammation

Organism: Homo sapiens
Source: GenCC gene-disease validity submissions

Genes (1):
- PIK3CG (phosphatidylinositol-4,5-bisphosphate 3-kinase catalytic subunit gamma): moderate (autosomal recessive, Ambry Genetics); moderate (autosomal recessive, ClinGen) PMID:10669416 PMID:24014027; limited (unknown, Labcorp Genetics (formerly Invitae)) PMID:31554793 PMID:33054089; strong (autosomal recessive, PanelApp Australia) PMID:31554793 PMID:32001535

Identifier: MONDO:0030717
